microRNA set: GGCUCAG
Species: Homo sapiens
Database: miEAA, miRBase Seed family mature

microRNAs (1):
hsa-miR-24-3p
